Organism: Homo sapiens
Source: Enrichr library Rummagene signatures
Set type: gene sets mined from supplementary tables of open-access papers
Resource: https://rummagene.com/

Labelled down (38):
- ELP1 (elongator acetyltransferase complex subunit 1)
- HMGA1 (high mobility group AT-hook 1)
- HSF1 (heat shock transcription factor 1)
- IRF7 (interferon regulatory factor 7)
- JUN (Jun proto-oncogene, AP-1 transcription factor subunit)
- MAPK6 (mitogen-activated protein kinase 6)
- NME1-NME2 (NME1-NME2 readthrough)
- NME2 (NME/NM23 nucleoside diphosphate kinase 2)
- NME2P1 (NME2 pseudogene 1)
- NPAS2 (neuronal PAS domain protein 2)
- OTUD7B (OTU deubiquitinase 7B)
- OTX1 (orthodenticle homeobox 1)
- PIM1 (Pim-1 proto-oncogene, serine/threonine kinase)
- PINK1 (PTEN induced kinase 1)
- PLA2G10 (phospholipase A2 group X)
- PLA2G1B (phospholipase A2 group IB)
- POLD1 (DNA polymerase delta 1, catalytic subunit)
- POLR2H (RNA polymerase II, I and III subunit H)
- PPRC1 (PPARG related coactivator 1)
- PRDM16 (PR/SET domain 16)
- PSMB10 (proteasome 20S subunit beta 10)
- PSMD3 (proteasome 26S subunit, non-ATPase 3)
- RAF1 (Raf-1 proto-oncogene, serine/threonine kinase)
- RBPJ (recombination signal binding protein for immunoglobulin kappa J region)
- RFX5 (regulatory factor X5)
- SALL2 (spalt like transcription factor 2)
- SAMHD1 (SAM and HD domain containing deoxynucleoside triphosphate triphosphohydrolase 1)
- SHC1 (SHC adaptor protein 1)
- SLC9A1 (solute carrier family 9 member A1)
- SMARCD1 (SWI/SNF related BAF chromatin remodeling complex subunit D1)
- SMARCD2 (SWI/SNF related BAF chromatin remodeling complex subunit D2)
- TARBP2 (TARBP2 subunit of RISC loading complex)
- TRIB1 (tribbles pseudokinase 1)
- WDR77 (WD repeat domain 77)
- ZBTB16 (zinc finger and BTB domain containing 16)
- ZFHX3 (zinc finger homeobox 3)
- ZNF598 (zinc finger protein 598, E3 ubiquitin ligase)
- ZNF710 (zinc finger protein 710)

Set: PMC6547541-13059 2019 1713 MOESM2 ESM.xlsx-Deg DN-Unnamed 27
Study: PMC6547541
